GO term: negative regulation of actin filament polymerization
Species: Aspergillus nidulans FGSC A4
Database: Gene Ontology annotations
Description: Any process that stops, prevents, or reduces the frequency, rate or extent of actin polymerization.
Identifier: GO:0030837
Synonyms: down regulation of actin filament polymerization; down-regulation of actin filament polymerization; downregulation of actin filament polymerization; negative regulation of actin polymerization
Parent terms: is a regulation of actin filament polymerization; is a negative regulation of protein polymerization; is a negative regulation of cytoskeleton organization; is a negative regulation of supramolecular fiber organization
Regulates: negatively regulates actin filament polymerization
Child terms with annotated genes: actin filament capping (6)
Aspect: biological process
Evidence codes: IEA electronic annotation

Genes annotated directly (1):
- ANIA_07289 (twinfilin): involved in, IEA

Further genes annotated to more specific terms (5):
ANIA_01306, ANIA_00837, ANIA_10942, cap1, cap2
